Organism: Homo sapiens
Source: Probes & Drugs

Targets (4):
- ALDH1A1 (aldehyde dehydrogenase 1 family member A1): biochemical pActivity 4.45
- HPGD (15-hydroxyprostaglandin dehydrogenase): biochemical pActivity 4.6
- KDM4E (lysine demethylase 4E): biochemical pActivity 5.1
- HTT (huntingtin): biochemical pActivity 6.05

Compound: WAY-627637
